Organism: Homo sapiens
Source: miEAA, GO Annotations indirect mature

microRNAs (4):
- hsa-let-7e-5p
- hsa-miR-25-3p
- hsa-miR-328-3p
- hsa-miR-335-5p

microRNA set: positive regulation of microtubule depolymerization (GO:0031117)
